Organism: Mus musculus
Source: NCI-Nature Pathway Interaction Database, Enrichment Map gene sets
Note: members projected from human orthologs

Genes (56):
Akt1, Arhgef1, Arr3, Arrb2, Blk, Dnm1, Egf, Egfr, Fgr, Fyn, Gna11, Gna12, Gna13, Gna14, Gna15, Gnai2, Gnaq, Gnb1, Gnb5, Gng2, Grk2, Grk3, Hck, Icam1, Lck,
Lyn, Mapk11, Mapk14, Nherf1, Nos3, Pik3cg, Pik3r6, Plcb2, Prkaca, Prkca, Prkcb, Prkcd, Prkce, Prkcg, Prkch, Prkcq, Prkcz, Prkg1, Ptgdr, Ptgir, Rab11a, Rac1, Rhoa, Rock1, Sele,
Src, Syk, Tbxa2r, Tgm2, Vcam1, Yes1

Pathway: Thromboxane A2 receptor signaling
